microRNA set: regulation of DNA methylation-dependent heterochromatin formation (GO:0090308)
Species: Homo sapiens
Database: miEAA, GO Annotations indirect mature

microRNAs (16):
hsa-miR-329-3p, hsa-miR-155-5p, hsa-miR-204-5p, hsa-miR-4755-5p, hsa-miR-19b-3p, hsa-miR-623, hsa-miR-6832-3p, hsa-miR-211-5p, hsa-miR-132-5p, hsa-miR-500a-5p, hsa-miR-708-5p, hsa-miR-5006-3p, hsa-miR-137-3p, hsa-miR-23b-3p, hsa-miR-3119, hsa-miR-4446-5p
